Organism: Homo sapiens
Source: miEAA, GO Annotations indirect mature

microRNAs (874):
hsa-miR-1202, hsa-miR-1183, hsa-miR-4757-3p, hsa-miR-519a-3p, hsa-miR-4524a-5p, hsa-miR-486-5p, hsa-miR-5006-5p, hsa-miR-548ar-3p, hsa-miR-126-3p, hsa-miR-149-3p, hsa-miR-4716-5p, hsa-miR-33a-5p, hsa-miR-6826-5p, hsa-miR-190b-5p, hsa-miR-5701, hsa-miR-370-3p, hsa-miR-6734-3p, hsa-miR-211-3p, hsa-miR-1305, hsa-miR-4433b-5p, hsa-miR-374b-5p, hsa-miR-548e-5p, hsa-miR-3689b-3p, hsa-miR-3919, hsa-miR-193b-3p,
hsa-miR-4795-5p, hsa-miR-4668-3p, hsa-miR-518f-3p, hsa-miR-3065-5p, hsa-miR-656-3p, hsa-miR-377-5p, hsa-miR-4665-5p, hsa-miR-4695-5p, hsa-miR-330-5p, hsa-miR-7-1-3p, hsa-miR-10a-5p, hsa-miR-638, hsa-miR-3916, hsa-miR-6774-5p, hsa-miR-6736-3p, hsa-miR-4270, hsa-miR-505-3p, hsa-miR-520d-5p, hsa-miR-524-5p, hsa-miR-4789-3p, hsa-miR-551b-5p, hsa-miR-331-3p, hsa-miR-6507-3p, hsa-miR-648, hsa-miR-574-5p,
hsa-miR-3972, hsa-miR-4786-5p, hsa-miR-6771-3p, hsa-miR-7161-5p, hsa-miR-6730-3p, hsa-miR-5693, hsa-miR-4770, hsa-miR-658, hsa-miR-455-3p, hsa-miR-4504, hsa-miR-10b-3p, hsa-miR-4723-5p, hsa-miR-296-3p, hsa-miR-3127-3p, hsa-miR-4791, hsa-miR-375-3p, hsa-miR-199b-5p, hsa-miR-4490, hsa-miR-24-3p, hsa-miR-4310, hsa-miR-6072, hsa-miR-214-3p, hsa-miR-4539, hsa-miR-548ah-5p, hsa-miR-6768-5p,
hsa-miR-663a, hsa-let-7g-5p, hsa-miR-1296-5p, hsa-miR-19a-3p, hsa-miR-3122, hsa-miR-5189-5p, hsa-miR-4639-3p, hsa-miR-204-3p, hsa-miR-1287-5p, hsa-miR-498-5p, hsa-miR-182-5p, hsa-miR-6086, hsa-miR-10a-3p, hsa-miR-132-3p, hsa-miR-6810-3p, hsa-miR-18a-5p, hsa-miR-548as-3p, hsa-miR-16-5p, hsa-miR-4500, hsa-miR-196b-5p, hsa-miR-877-3p, hsa-miR-513c-5p, hsa-miR-6756-5p, hsa-miR-34b-5p, hsa-miR-98-5p,
hsa-miR-4698, hsa-miR-588, hsa-miR-222-3p, hsa-miR-646, hsa-miR-193a-3p, hsa-miR-544a, hsa-miR-142-3p, hsa-miR-4477a, hsa-miR-208a-5p, hsa-miR-323b-3p, hsa-miR-483-3p, hsa-miR-429, hsa-miR-3201, hsa-miR-3944-5p, hsa-let-7f-2-3p, hsa-miR-939-3p, hsa-miR-518d-3p, hsa-miR-3187-3p, hsa-miR-548g-3p, hsa-miR-219a-2-3p, hsa-miR-6824-3p, hsa-miR-3973, hsa-miR-4748, hsa-miR-128-3p, hsa-miR-1225-5p,
hsa-miR-5579-5p, hsa-miR-548az-3p, hsa-miR-4469, hsa-miR-4720-3p, hsa-miR-4641, hsa-miR-6884-3p, hsa-miR-4482-5p, hsa-miR-152-3p, hsa-let-7d-5p, hsa-miR-6074, hsa-miR-744-3p, hsa-miR-485-5p, hsa-miR-1207-3p, hsa-miR-6728-3p, hsa-miR-3689b-5p, hsa-miR-335-3p, hsa-miR-520h, hsa-miR-4311, hsa-miR-1226-3p, hsa-miR-125a-3p, hsa-miR-548d-3p, hsa-miR-3182, hsa-miR-450a-1-3p, hsa-miR-3910, hsa-miR-186-3p,
hsa-miR-6131, hsa-miR-224-3p, hsa-miR-328-5p, hsa-miR-4441, hsa-miR-6790-3p, hsa-miR-30b-5p, hsa-miR-451a, hsa-miR-6751-5p, hsa-miR-6870-5p, hsa-miR-27a-5p, hsa-miR-129-5p, hsa-miR-212-5p, hsa-miR-301a-5p, hsa-miR-887-5p, hsa-miR-3622b-3p, hsa-miR-141-3p, hsa-miR-6752-5p, hsa-miR-378a-5p, hsa-miR-3646, hsa-miR-4679, hsa-miR-6885-5p, hsa-miR-19b-3p, hsa-miR-548z, hsa-miR-29a-5p, hsa-miR-4435,
hsa-miR-297, hsa-miR-6888-5p, hsa-miR-4653-5p, hsa-miR-26a-1-3p, hsa-miR-376a-3p, hsa-miR-593-3p, hsa-let-7g-3p, hsa-miR-1306-5p, hsa-miR-183-5p, hsa-miR-6787-3p, hsa-miR-138-5p, hsa-miR-7113-5p, hsa-miR-1343-3p, hsa-miR-466, hsa-miR-2117, hsa-miR-7855-5p, hsa-miR-539-5p, hsa-miR-4328, hsa-miR-30c-5p, hsa-miR-582-5p, hsa-miR-7-5p, hsa-miR-4690-3p, hsa-miR-3935, hsa-miR-5572, hsa-miR-6785-5p,
hsa-miR-144-3p, hsa-miR-139-5p, hsa-miR-22-3p, hsa-miR-759, hsa-miR-6512-5p, hsa-miR-520b-3p, hsa-miR-4682, hsa-miR-548e-3p, hsa-miR-3689e, hsa-miR-564, hsa-miR-576-5p, hsa-miR-885-3p, hsa-miR-10b-5p, hsa-miR-365a-3p, hsa-miR-23b-3p, hsa-miR-4638-3p, hsa-miR-371a-5p, hsa-miR-4768-3p, hsa-miR-200a-3p, hsa-miR-200c-5p, hsa-miR-6745, hsa-miR-519d-3p, hsa-miR-567, hsa-miR-4524b-5p, hsa-miR-5089-5p,
hsa-miR-3187-5p, hsa-miR-892c-3p, hsa-miR-507, hsa-miR-29a-3p, hsa-miR-6721-5p, hsa-miR-6890-3p, hsa-miR-7159-5p, hsa-miR-192-5p, hsa-miR-340-5p, hsa-miR-378e, hsa-miR-1224-3p, hsa-miR-4728-5p, hsa-miR-4277, hsa-miR-6754-5p, hsa-miR-6878-3p, hsa-miR-302d-5p, hsa-miR-4257, hsa-miR-4653-3p, hsa-miR-134-5p, hsa-miR-378i, hsa-miR-504-3p, hsa-miR-215-5p, hsa-miR-100-3p, hsa-miR-1279, hsa-miR-216a-3p,
hsa-miR-125b-2-3p, hsa-miR-20a-5p, hsa-miR-6764-5p, hsa-miR-4456, hsa-miR-1295b-5p, hsa-miR-6731-5p, hsa-miR-4314, hsa-miR-548ac, hsa-miR-6860, hsa-miR-5787, hsa-miR-2276-3p, hsa-miR-6732-5p, hsa-miR-6764-3p, hsa-miR-522-3p, hsa-miR-26a-2-3p, hsa-miR-511-3p, hsa-miR-3125, hsa-miR-6866-3p, hsa-miR-34a-5p, hsa-miR-4726-3p, hsa-miR-4755-3p, hsa-miR-6859-5p, hsa-miR-3927-3p, hsa-miR-650, hsa-miR-518c-5p,
hsa-miR-335-5p, hsa-miR-4689, hsa-miR-637, hsa-miR-101-3p, hsa-miR-889-5p, hsa-miR-664a-3p, hsa-miR-7112-5p, hsa-miR-5001-3p, hsa-miR-5698, hsa-miR-3140-3p, hsa-miR-612, hsa-miR-6880-5p, hsa-miR-196a-5p, hsa-miR-99b-5p, hsa-miR-1185-2-3p, hsa-miR-4535, hsa-miR-218-5p, hsa-miR-4508, hsa-miR-5580-3p, hsa-miR-6780a-5p, hsa-miR-520e-3p, hsa-miR-577, hsa-miR-19b-1-5p, hsa-miR-7109-3p, hsa-miR-363-3p,
hsa-miR-424-5p, hsa-miR-514b-5p, hsa-miR-30a-5p, hsa-miR-8063, hsa-miR-6084, hsa-miR-542-3p, hsa-miR-4732-5p, hsa-miR-525-5p, hsa-miR-655-5p, hsa-miR-190a-3p, hsa-miR-30a-3p, hsa-miR-6742-3p, hsa-miR-4683, hsa-miR-3192-5p, hsa-miR-4790-3p, hsa-miR-197-3p, hsa-miR-127-3p, hsa-miR-5190, hsa-miR-100-5p, hsa-miR-25-3p, hsa-miR-105-5p, hsa-miR-3163, hsa-miR-1275, hsa-miR-103a-2-5p, hsa-miR-1273h-5p,
hsa-miR-6514-3p, hsa-miR-19a-5p, hsa-miR-548n, hsa-miR-5197-5p, hsa-miR-125a-5p, hsa-miR-3180-5p, hsa-miR-3124-3p, hsa-miR-7160-5p, hsa-miR-625-5p, hsa-miR-6738-3p, hsa-miR-3680-3p, hsa-let-7e-5p, hsa-miR-1278, hsa-miR-6837-5p, hsa-miR-488-5p, hsa-miR-409-3p, hsa-miR-7157-5p, hsa-miR-7978, hsa-miR-8077, hsa-miR-6804-5p, hsa-miR-486-3p, hsa-miR-382-3p, hsa-miR-378f, hsa-miR-372-5p, hsa-miR-544b,
hsa-miR-302b-3p, hsa-miR-454-3p, hsa-miR-518a-5p, hsa-miR-708-5p, hsa-miR-4742-3p, hsa-miR-3650, hsa-miR-450b-5p, hsa-miR-1271-5p, hsa-miR-4670-3p, hsa-miR-185-5p, hsa-miR-3689a-3p, hsa-miR-6852-5p, hsa-miR-5697, hsa-miR-452-5p, hsa-miR-590-3p, hsa-miR-5692c, hsa-miR-6832-3p, hsa-miR-4297, hsa-miR-6887-5p, hsa-miR-6872-3p, hsa-miR-6513-5p, hsa-miR-1236-3p, hsa-miR-4433a-5p, hsa-miR-99a-5p, hsa-miR-1470,
hsa-miR-6833-3p, hsa-miR-6871-3p, hsa-miR-6766-5p, hsa-miR-410-3p, hsa-miR-7109-5p, hsa-miR-557, hsa-miR-495-5p, hsa-miR-3617-3p, hsa-miR-6778-3p, hsa-miR-93-3p, hsa-miR-592, hsa-miR-448, hsa-miR-1185-1-3p, hsa-miR-520a-5p, hsa-miR-506-3p, hsa-let-7a-5p, hsa-miR-5591-3p, hsa-miR-142-5p, hsa-miR-1179, hsa-miR-4757-5p, hsa-miR-1323, hsa-miR-4511, hsa-miR-150-5p, hsa-miR-548ao-5p, hsa-miR-548f-3p,
hsa-miR-548t-5p, hsa-miR-597-5p, hsa-miR-2114-5p, hsa-miR-202-3p, hsa-miR-6817-5p, hsa-miR-6780a-3p, hsa-miR-3941, hsa-miR-1-3p, hsa-miR-18b-5p, hsa-miR-376c-3p, hsa-miR-4756-5p, hsa-miR-199a-3p, hsa-miR-520g-3p, hsa-miR-4506, hsa-miR-3144-3p, hsa-miR-4433a-3p, hsa-miR-6801-3p, hsa-let-7e-3p, hsa-miR-490-5p, hsa-miR-203b-3p, hsa-miR-30c-2-3p, hsa-miR-4260, hsa-miR-6826-3p, hsa-miR-1276, hsa-miR-548ba,
hsa-miR-6516-5p, hsa-miR-548ai, hsa-miR-7856-5p, hsa-miR-3681-3p, hsa-miR-26b-5p, hsa-miR-1910-3p, hsa-miR-891a-3p, hsa-miR-634, hsa-miR-4780, hsa-miR-3689f, hsa-miR-374a-5p, hsa-miR-130b-3p, hsa-miR-6088, hsa-miR-6861-3p, hsa-miR-630, hsa-miR-143-3p, hsa-miR-302e, hsa-miR-378c, hsa-miR-4753-3p, hsa-miR-1827, hsa-miR-26a-5p, hsa-miR-4483, hsa-miR-6511a-5p, hsa-miR-103a-3p, hsa-miR-6788-5p,
hsa-miR-552-3p, hsa-miR-652-5p, hsa-miR-629-3p, hsa-miR-3679-3p, hsa-miR-4747-5p, hsa-miR-4781-3p, hsa-miR-5581-5p, hsa-miR-23a-3p, hsa-miR-3622b-5p, hsa-miR-193b-5p, hsa-miR-181a-5p, hsa-miR-372-3p, hsa-miR-1304-3p, hsa-miR-200b-3p, hsa-miR-4458, hsa-miR-5681a, hsa-miR-3689d, hsa-miR-6807-5p, hsa-miR-6744-3p, hsa-miR-455-5p, hsa-miR-548az-5p, hsa-miR-619-5p, hsa-miR-411-5p, hsa-miR-718, hsa-miR-6124,
hsa-miR-500a-3p, hsa-miR-4455, hsa-miR-4739, hsa-miR-4505, hsa-miR-4672, hsa-miR-885-5p, hsa-miR-224-5p, hsa-miR-3612, hsa-miR-6884-5p, hsa-miR-423-5p, hsa-miR-425-5p, hsa-miR-7154-5p, hsa-miR-302a-5p, hsa-miR-1277-5p, hsa-miR-6783-3p, hsa-miR-190a-5p, hsa-miR-4695-3p, hsa-miR-1321, hsa-miR-4668-5p, hsa-miR-3175, hsa-let-7i-5p, hsa-miR-570-3p, hsa-miR-5582-3p, hsa-miR-4799-5p, hsa-miR-578,
hsa-miR-3614-3p, hsa-miR-3133, hsa-miR-635, hsa-miR-3921, hsa-miR-624-3p, hsa-miR-6867-5p, hsa-miR-7158-3p, hsa-miR-520c-3p, hsa-miR-92a-1-5p, hsa-miR-125b-1-3p, hsa-miR-148b-3p, hsa-miR-4769-3p, hsa-miR-7111-3p, hsa-miR-518b, hsa-miR-342-3p, hsa-miR-422a, hsa-miR-133b, hsa-miR-379-5p, hsa-miR-3934-5p, hsa-miR-1253, hsa-miR-3622a-3p, hsa-miR-33a-3p, hsa-miR-497-5p, hsa-miR-125b-5p, hsa-miR-96-5p,
hsa-miR-518e-3p, hsa-miR-181b-5p, hsa-miR-6832-5p, hsa-miR-4478, hsa-miR-194-5p, hsa-miR-1293, hsa-miR-518a-3p, hsa-miR-6873-3p, hsa-miR-4676-3p, hsa-miR-7853-5p, hsa-miR-6765-5p, hsa-miR-1294, hsa-miR-548at-5p, hsa-miR-4680-3p, hsa-miR-106b-3p, hsa-miR-6853-3p, hsa-miR-581, hsa-miR-5196-5p, hsa-miR-3191-5p, hsa-miR-149-5p, hsa-miR-376a-5p, hsa-miR-4423-3p, hsa-miR-370-5p, hsa-miR-603, hsa-miR-130b-5p,
hsa-miR-6835-5p, hsa-miR-492, hsa-miR-367-3p, hsa-miR-153-3p, hsa-miR-28-5p, hsa-miR-3689a-5p, hsa-miR-4708-5p, hsa-miR-4774-5p, hsa-miR-6799-5p, hsa-miR-421, hsa-miR-148a-3p, hsa-miR-192-3p, hsa-miR-4251, hsa-miR-2113, hsa-miR-4643, hsa-miR-6762-3p, hsa-miR-371b-5p, hsa-miR-29b-3p, hsa-miR-6840-3p, hsa-miR-4793-5p, hsa-miR-4655-5p, hsa-miR-548an, hsa-miR-6779-5p, hsa-miR-3652, hsa-miR-6811-3p,
hsa-miR-7111-5p, hsa-miR-5685, hsa-miR-214-5p, hsa-miR-15b-5p, hsa-miR-484, hsa-miR-133a-3p, hsa-miR-4709-3p, hsa-miR-6842-5p, hsa-miR-329-5p, hsa-miR-6765-3p, hsa-miR-384, hsa-miR-8070, hsa-miR-34a-3p, hsa-miR-6134, hsa-miR-450a-2-3p, hsa-miR-6842-3p, hsa-miR-616-5p, hsa-miR-7110-3p, hsa-miR-92a-3p, hsa-miR-145-5p, hsa-miR-3200-5p, hsa-miR-30d-5p, hsa-miR-6770-5p, hsa-miR-223-3p, hsa-miR-1298-5p,
hsa-miR-5010-5p, hsa-miR-3686, hsa-miR-208b-5p, hsa-miR-4667-3p, hsa-miR-602, hsa-miR-302b-5p, hsa-miR-4790-5p, hsa-miR-4635, hsa-miR-155-3p, hsa-miR-3197, hsa-miR-3609, hsa-miR-3658, hsa-miR-185-3p, hsa-miR-7845-5p, hsa-miR-4685-5p, hsa-miR-502-5p, hsa-miR-454-5p, hsa-miR-302a-3p, hsa-miR-30e-5p, hsa-miR-216a-5p, hsa-miR-5011-5p, hsa-miR-433-3p, hsa-miR-628-5p, hsa-miR-6083, hsa-miR-6821-3p,
hsa-miR-5007-5p, hsa-miR-188-5p, hsa-miR-548u, hsa-miR-92b-3p, hsa-let-7a-2-3p, hsa-miR-526b-5p, hsa-miR-29c-3p, hsa-miR-4315, hsa-miR-675-3p, hsa-miR-378h, hsa-miR-8061, hsa-miR-377-3p, hsa-miR-4711-3p, hsa-miR-22-5p, hsa-miR-320a-3p, hsa-miR-223-5p, hsa-miR-548bb-3p, hsa-miR-301a-3p, hsa-miR-27a-3p, hsa-miR-940, hsa-miR-4710, hsa-miR-607, hsa-miR-3924, hsa-miR-3529-5p, hsa-miR-373-5p,
hsa-miR-4446-5p, hsa-let-7c-5p, hsa-miR-6817-3p, hsa-miR-301b-5p, hsa-miR-570-5p, hsa-miR-1250-3p, hsa-miR-764, hsa-miR-107, hsa-miR-6499-3p, hsa-miR-4295, hsa-miR-4768-5p, hsa-miR-299-3p, hsa-miR-203a-3p, hsa-miR-520d-3p, hsa-miR-6851-5p, hsa-miR-1468-3p, hsa-miR-21-3p, hsa-miR-548h-3p, hsa-miR-106a-3p, hsa-miR-1912-3p, hsa-miR-383-3p, hsa-miR-3127-5p, hsa-miR-6838-5p, hsa-miR-302d-3p, hsa-miR-7852-3p,
hsa-miR-6847-3p, hsa-miR-17-5p, hsa-miR-3065-3p, hsa-miR-548c-3p, hsa-miR-6507-5p, hsa-miR-33b-5p, hsa-miR-301b-3p, hsa-miR-6506-5p, hsa-miR-6756-3p, hsa-miR-1285-3p, hsa-miR-4303, hsa-miR-494-3p, hsa-miR-1288-5p, hsa-miR-4678, hsa-miR-503-5p, hsa-miR-4430, hsa-miR-19b-2-5p, hsa-miR-6868-3p, hsa-miR-659-5p, hsa-miR-6800-5p, hsa-miR-6503-3p, hsa-miR-3667-3p, hsa-miR-373-3p, hsa-miR-4800-5p, hsa-miR-580-3p,
hsa-miR-8071, hsa-miR-30b-3p, hsa-miR-195-5p, hsa-miR-93-5p, hsa-miR-548o-3p, hsa-miR-6883-5p, hsa-miR-326, hsa-miR-548a-3p, hsa-miR-6830-5p, hsa-miR-383-5p, hsa-miR-888-3p, hsa-miR-5187-3p, hsa-miR-32-5p, hsa-let-7f-5p, hsa-miR-143-5p, hsa-miR-206, hsa-miR-6883-3p, hsa-miR-494-5p, hsa-miR-4284, hsa-miR-140-5p, hsa-miR-548q, hsa-miR-519c-3p, hsa-miR-4525, hsa-miR-363-5p, hsa-miR-5003-5p,
hsa-miR-654-3p, hsa-miR-4272, hsa-miR-15a-5p, hsa-miR-4427, hsa-miR-4701-5p, hsa-miR-8060, hsa-miR-362-3p, hsa-miR-6893-5p, hsa-miR-4537, hsa-miR-3662, hsa-miR-4732-3p, hsa-miR-30d-3p, hsa-miR-4646-5p, hsa-miR-4326, hsa-miR-4480, hsa-miR-124-5p, hsa-miR-3913-5p, hsa-miR-665, hsa-miR-130a-3p, hsa-miR-9-5p, hsa-miR-221-3p, hsa-miR-6891-3p, hsa-miR-6739-3p, hsa-miR-200a-5p, hsa-miR-6761-5p,
hsa-miR-155-5p, hsa-miR-6803-5p, hsa-miR-4789-5p, hsa-miR-4777-3p, hsa-miR-4317, hsa-miR-378d, hsa-miR-5090, hsa-miR-4273, hsa-miR-559, hsa-miR-449c-5p, hsa-miR-6881-3p, hsa-miR-15b-3p, hsa-miR-545-3p, hsa-miR-3689c, hsa-miR-496, hsa-miR-21-5p, hsa-miR-7847-3p, hsa-miR-670-3p, hsa-miR-302c-3p, hsa-miR-7151-5p, hsa-miR-6795-5p, hsa-miR-3120-3p, hsa-miR-4649-3p, hsa-miR-130a-5p, hsa-miR-4424,
hsa-miR-6727-5p, hsa-miR-3185, hsa-let-7b-5p, hsa-miR-2116-5p, hsa-miR-4454, hsa-miR-3613-3p, hsa-miR-548b-3p, hsa-miR-1915-3p, hsa-miR-4286, hsa-miR-338-3p, hsa-miR-3116, hsa-miR-17-3p, hsa-miR-3663-5p, hsa-miR-543, hsa-miR-25-5p, hsa-miR-150-3p, hsa-miR-4727-5p, hsa-miR-124-3p, hsa-miR-122-5p, hsa-miR-1228-3p, hsa-miR-4694-3p, hsa-miR-323b-5p, hsa-miR-2682-5p, hsa-miR-218-1-3p, hsa-miR-30e-3p,
hsa-miR-216b-3p, hsa-miR-106b-5p, hsa-miR-548s, hsa-miR-3666, hsa-miR-7162-3p, hsa-miR-181d-5p, hsa-miR-6775-5p, hsa-miR-520a-3p, hsa-miR-495-3p, hsa-miR-6813-3p, hsa-miR-541-3p, hsa-miR-8485, hsa-miR-3135b, hsa-miR-217-5p, hsa-miR-6808-5p, hsa-miR-181c-5p, hsa-miR-8085, hsa-miR-378b, hsa-miR-20a-3p, hsa-miR-27b-3p, hsa-miR-3130-5p, hsa-miR-1206, hsa-miR-199a-5p, hsa-miR-4470, hsa-miR-3977,
hsa-miR-4464, hsa-miR-193a-5p, hsa-miR-548av-3p, hsa-miR-518c-3p, hsa-miR-4329, hsa-miR-548ax, hsa-miR-769-5p, hsa-miR-362-5p, hsa-miR-106a-5p, hsa-miR-365b-3p, hsa-miR-146a-3p, hsa-miR-378a-3p, hsa-miR-7156-5p, hsa-miR-487a-3p, hsa-miR-6794-3p, hsa-miR-3074-5p, hsa-miR-6740-5p, hsa-miR-3157-5p, hsa-miR-7977, hsa-miR-583, hsa-miR-5580-5p, hsa-miR-200c-3p, hsa-miR-5586-3p, hsa-miR-4320, hsa-miR-4299,
hsa-miR-6831-5p, hsa-miR-30c-1-3p, hsa-miR-382-5p, hsa-miR-5692b, hsa-miR-7161-3p, hsa-miR-4677-5p, hsa-miR-2467-3p, hsa-miR-6502-3p, hsa-miR-205-5p, hsa-miR-6809-3p, hsa-miR-329-3p, hsa-miR-625-3p, hsa-miR-7110-5p, hsa-miR-924, hsa-miR-3671, hsa-miR-7106-5p, hsa-miR-184, hsa-miR-514a-5p, hsa-miR-4760-5p, hsa-miR-4662a-3p, hsa-miR-3148, hsa-miR-548ag, hsa-miR-3929, hsa-miR-20b-5p

microRNA set: phosphatidylinositol 3-kinase signaling (GO:0014065)
